RCC4
Homo sapiens, Harmonizome dataset CCLE Cell Line Gene CNV Profiles

Renal cell carcinoma cell line stably transfected with an empty expression vector, pcDNA3, conferring neomycin resistance. (BRENDA Tissue and Enzyme Source Ontology, BTO_0005691)

Set type: cell line
Association: gene-cell line associations by copy number variation of gene across cell lines
Measurement: copy number variation by microarray

High copy number (807):
NHSL3, FNDC5, RBBP4, SYNC, TRIM62, ZBTB8B, ZSCAN20, ZBTB8A, MIR3605, HPCA, PHC2, ZNF362, TSLIG1, AZIN2, YARS1, S100PBP, AK2, TMEM54, RNF19B, B3GAT2, MIR548F5, ABCC6P2, NOMO1, MPV17L, CSMD2,
SMAD5-AS1, LOC340074, IL9, SLC25A48, CATSPER3, PITX1, LOC389332, MACROH2A1, TXNDC15, MIR4461, PCBD2, C5orf24, CAMLG, DDX46, SEC24A, CXCL14, NEUROG1, DCANP1, TIFAB, LINC02900, NPIPA1, BMERB1, VTRNA2-1, LECT2, TGFBI,
MIR874, MYOT, NPY6RP, HNRNPA0, KLHL3, SMAD5, SPOCK1, UBE2B, JADE2, P4HA2, IL3, CSF2, MIR1289-2, ACSL6, FSTL4, XTBD1, GPX7, SHISAL2A, COA7, ZYG11B, CC2D1B, ORC1, PRPF38A, FNIP1, RAPGEF6,
CYP4A11, CYP4X1, RNF11, C1orf185, TRPC7, HINT1, LYRM7, CDC42SE2, FBXL21P, REEP2, WNT8A, FAM53C, GFRA3, CDC25C, FAM13B, PKD2L2, OSBPL9, EPS15, CHSY3, SAR1B, SNHG4, SNORA74A, MIR761, HSPA4, PDLIM4,
MIR3936HG, MIR3936, SLC22A4, AFF4, SOWAHA, UQCRQ, GDF9, LEAP2, SHROOM1, IL4, SEPTIN8, CCNI2, IL13, KIF3A, MIR3661, SKP1, C5orf15, VDAC1, ZYG11A, PPP2CA, ZCCHC10, DMRTA2, CDKN2C, CYP4A22, TXNDC12,
KTI12, BTF3L4, RAB3B, ZFYVE9, TUT4, TRABD2B, CYP4Z2P, CYP4B1, FOXE3, FOXD2, FOXD2-AS1, CMPK1, CYP4Z1, SLC22A5, ETF1, SNORD63, HSPA9, EGR1, NRDC, CDC23, KIF20A, BRD8, PDXDC1, TTC39A, ECHDC2,
PODN, SLC1A7, TEX38, EFCAB14-AS1, ATPAF1, EFCAB14, IL5, UBE2D2, RAD50, CXXC5, TCF7, CZIB, MAGOH, CPT2, GCLC, FAAHP1, TAL1, PDZK1IP1, LINC00853, STIL, MATR3, PAIP2, IK, MIR3655, NDUFA2,
WDR55, DND1, TMCO6, CD14, HARS1, ZMAT2, HARS2, VTRNA1-3, VTRNA1-2, VTRNA1-1, DMRTB1, SLC25A3P1, HPDL, MUTYH, TOE1, CCDC163, MMACHC, PRDX1, CCDC17, RPS15AP10, NASP, TMEM69, GPBP1L1, UROD, HECTD3,
ZSWIM5, ECSCR, STING1, PPP1R2B, SGCD, CARINH, KIF4B, LRRTM2, LOC100507564, NME5, DNAJC18, MZB1, SLC23A1, PROB1, SPATA24, SCP2, NDC1, HAVCR1, TIMD4, HAVCR2, NOTCH2NLA, IRF1, KNCN, DMBX1, MKNK1-AS1,
MOB3C, MKNK1, SIL1, SAP30L, HAND1, MIR3141, SLC36A1, SLC36A2, ZNF300, DIO1, YIPF1, IFT25, NSUN4, FAAH, SLC36A3, FAT2, ELAVL4, SLC35A4, APBB3, IGIP, SKINT1L, EIF4EBP3, SRA1, CSMD2-AS1, HMGB4,
MIR4422, KLHL27, LINC01144, AKR1A1, TESK2, TMEM53, MIR5584, EIF2B3, LSM11, NIPAL4, THG1L, KIF2C, BEST4, SNORD38B, SNORD38A, SNORD46, RPS8, SNORD55, SOX30, BTBD19, DYNLT4, PLK3, PTCH2, SLC5A9, MRPL22,
PCDHB2, PCDHB3, PCDHB1, TSPAN1, LURAP1, POMGNT1, MIR5095, CTNNA1, PLPP3, LRP8, FAF1, PRKAA2, YIPF5, SFPQ, C8B, PCDHB13, PCDHB11, PCDHB12, PCDHB19P, PCDHB15, PCDHB18P, PCDHB14, GARIN3, MED7, ITK,
CYFIP2, FNDC9, GLIS1, PCDHB7, PCDHB4, PCDHB5, PCDHB16, PCDHB8, ARMH1, BEND5, LARP1, CNOT8, GEMIN5, FAM114A2, MFAP3, SAP30L-AS1, PSD2, TTC4, GPX3, ZNF300P1, CCDC69, GM2A, ANXA6, UQCRH, LRRC41,
RAD54L, SPARC, PURA, ANKHD1-EIF4EBP3, ANKHD1, C1orf94, SLC4A9, MRPL37, CYB5R5, CDCP2, MIR4781, TMEM59, LDLRAD1, LOC100507634, USP24, RNF220, C5orf52, CLINT1, ADAM19, TCEANC2, DMAP1, KLF17, ERI3, PCDHA13, PCDHAC1,
PCDHA12, PCDHAC2, BSND, MIR4426, TMEM61, PCSK9, DUSP22, HMHB1, PARS2, NMUR2, FYB2, SUPT3H, KIAA0319L, NCDN, C8A, CLSPN, C1orf216, SLC25A2, TAF7, PCDHGB8P, PCDHGC5, PCDHGC3, PCDHGC4, PCDHGA6, PCDHGB3,
PCDHGA7, PCDHGA2, PCDHGA4, PCDHGA5, PCDHGA9, PCDHGA10, PCDHGA1, PCDHGB4, PCDHGB5, PCDHGB1, PCDHGA8, PCDHGB7, PCDHGA11, PCDHGA12, PCDHGB2, PCDHGA3, PCDHGB6, SPINK1, PCDHB17P, DEFB109A, SPINK9, PCDHB6, GABRA6, PCDHB9, GNPDA1,
LOC729080, PCDH12, PCDHB10, RNF14, GABRB2, TNIP1, FAXDC2, MROH7, G3BP1, MROH7-TTC4, NRG2, GLRA1, RBM22, SYNPO, DCTN4, CD74, ATOX1, NDST1, DELE1, PFDN1, CYSTM1, HBEGF, CCNG1, NUDCD2, SSBP3,
ARHGAP26-AS1, SPRY4, C5orf46, SCGB3A2, CSF3R, SPINK14, SPINK7, SPINK6, GJB5, GJB4, GJA4, GJB3, ARHGAP26, NDFIP1, MIR5197, CCDC24, B4GALT2, IPO13, ATP6V0B, DPH2, SPINK13, ARTN, TTC22, NR3C1, TCOF1,
PSMB2, TFAP2E, ZMYM4, AGO4, LOC100505658, RELL2, FCHSD1, ARAP3, HDAC3, DIAPH1, LOC285629, ADRA1B, CCNJL, FABP6, TTC1, PWWP2A, IL12B, UBLCP1, C1QTNF2, PCDH1, LOC285627, GRIA1, TRAPPC3, MAP7D1, GALNT10,
FBXO38, MAST2, SLU7, PTTG1, MIR3142, ZBED8, MIR146A, GABRG2, RPS14, STK32A, COL8A2, ADPRS, TEKT2, FAM151A, HMMR, RNF145, MAT2B, STK40, LOC649352, DPYSL3, JAKMIP2, DAB1, LSM10, ZMYM1, TMEM35B,
LOC653160, LOC285626, SLC6A9, JAKMIP2-AS1, LOC146481, MRPS15, PPCS, C1orf210, AGO1, CDX1, SLC6A7, ARSI, CAMK2A, IL17B, IRGM, ACOT11, MIR4255, EBF1, ATP10B, MYOZ3, MNMIP1, EVA1B, AGO3, HTR4, GRPEL2,
GABRA1, PCYOX1L, LOC100130700, MED8, HYI, SZT2, DHCR24, ZMYM6, OSCP1, PTPRF, SMIM12, DLGAP3, SPINK5, PPP2R2B-IT1, THRAP3, ZMYND12, PPIH, CCDC30, YBX1, C1orf50, ZNF691, P3H1, CLDN19, LOC100129924, ERMAP,
SVBP, SLC2A1-DT, TMEM125, KDM4A, KDM4A-AS1, LOC283914, PDGFRB, CSF1R, HMGXB3, MIR5581, SLC26A2, TIGD6, MEAF6, ZC3H12A, LITATS1, ADRB2, KCTD16, MIR3912, CLEC18A, NPM1, GABRP, LINC01366, MIR378E, C5orf58, FOXI1,
GRIK3, LCP2, MIR585, PPARGC1B, ARHGEF37, SMIM3, AFAP1L1, SH3TC2, PCDHA11, RIMKLA, ELOVL1, CDC20, SLC2A1, MIR548F3, EBNA1BP2, CFAP144, CFAP57, ABLIM3, CARMN, MIR143, MIR145, CSNK1A1, EFCAB9, UBTD2, SH3PXD2B,
KCNMB1, ST3GAL3, TLX3, SPDL1, RSPO1, FGF18, AGBL4, POU4F3, GPR151, GRXCR2, MTF1, MANEAL, C1orf122, YRDC, LINC01343, EPHA10, FOXJ3, GUCA2A, GUCA2B, MIR218-2, PRELID2, MPL, TIE1, LOC100268168, RPL26L1,
ERGIC1, SNORA74B, DNALI1, ATP6V0E1, BNIP1, CREBRF, NKX2-5, STC2, SNIP1, LOC285593, GNL2, LOC390705, RANBP17, AIRIM, CDCA8, PDE6A, TCERG1, PLAC8L1, SH3RF2, MIR3659, INPP5B, PPP2R2B, DUSP1, NEURL1B, RARS1,
FBLL1, MIR103B1, MIR103A1, PANK3, BOD1, WWC1, EDN2, RBM27, LARS1, FHL3, POU3F1, UTP11, SF3A3, KCNIP1, HIVEP3, PRSS58, FBXW11, FLJ16171, NSG2, C5orf47, CPEB4, KDM3B, CIMAP2, MIR4634, MSX2,
DRD1, SFXN1, HRH2, TENM2, CPLX2, BAGE, CCDC88A, PDXDC2P-NPIPB14P, INSYN2B, PHYKPL, HNRNPAB, GMCL2, MYCBP, RRAGC, ZNF354A, CLK4, KIAA1191, ARL10, CLTB, NOP16, HIGD2A, MIR30C1, MIR30E, GJA9-MYCBP, GJA9,
AACSP1, ZFP2, ZNF454, ZNF879, GRM6, ZNF354C, NFYC-AS1, LOC202181, FAF2, RNF44, DOCK2, RIMS3, SLFNL1-AS1, CTPS1, SLFNL1, SCMH1, CACNA1B, SIMC1, RMND5B, NHP2, TP53TG3D, NDUFS5, MACF1, AKIRIN1, PROP1,
CDHR2, SNCB, MIR4281, EIF4E1B, TSPAN17, N4BP3, ZNF354B, RHBDL2, BAGE4, BAGE2, BAGE3, FGFR4, FAM66A, NFYC, B4GALT7, ZNF346, HK3, CITED4, KCNQ4, LOC100507387, PRELID1, MXD3, RAB24, LOC643201, NSD1,
GPRIN1, ZNF684, RUFY1, LOC728554, PRR7-AS1, PFN3, GRK6, PRR7, F12, SLC34A1, RGS14, LMAN2, UIMC1, RASGEF1C, UNC5A, HNRNPH1, MAML1, MAPK9, COL23A1, FAM153B, CANX, DBN1, TMED9, PDLIM7, FAM193B,
DDX41, DOK3, FAM153CP, MGAT4B, LTC4S, SQSTM1, MIR1229, TBC1D9B, EXO5, MRNIP, MIR340, RNF130, SCGB3A1, FLT4, TRIM49C, BMP8A, ZFP69, ZFP69B, SMAP2, CNOT6, GFPT2, HEIH, LINC00847, ZFP62, ADAMTS2,
SPATA6, PPIEL, SNORA55, PABPC4, MGAT1, OR2Y1, LRRC42

Low copy number (631):
LGMN, JAZF1, DCTN3, ARID3C, TTTY15, REEP1, LCORL, BCL9, EIF2AK4, ESPNP, SNX13, PRR14L, LMNTD1, MCC, LRR1, RPS29, MGAT2, RPL36AL, DNAAF2, LINC01599, VCPKMT, ARF6, NEMF, KLHDC2, POLE2,
KLHDC1, CHST6, LINC01588, TMX1, LINC00640, L2HGDH, FERMT2, SOS2, EAPP, CFL2, DMAC2L, CDKL1, ABHD12B, PTGDR, PTGER2, TXNDC16, GNPNAT1, FRMD6-AS1, IGBP1P1, SPTSSA, MAP4K5, RTRAF, PYGL, MBIP, MIR5580,
BMP4, TRIM9, NID2, ERO1A, PTCSC3, PPP2R3C, PSMA6, INSM2, PTPRG, NFKBIA, SNX6, MIR548Y, MIR4707, RBM23, C14orf93, AJUBA, HAUS4, PRMT5, ATL1, NKX2-8, NKX2-1, SFTA3, RPL10L, CNIH1, CGRRF1,
GMFB, CDKN3, BRMS1L, GNG2, KIAA0586, DACT1, TIMM9, TOMM20L, PSMA3, SLC7A7, L3HYPDH, GPR135, DHRS7, SEC23A, GEMIN2, PNN, PSMB5, CEBPE, PSMB11, CDH24, MMP14, MRPL52, OXA1L, SLC7A8, BCL2L2,
HOMEZ, PPP1R3E, BCL2L2-PABPN1, PABPN1, MIR208A, MYH7, MIR208B, SLC22A17, CMTM5, MYH6, EFS, IL25, FAM177A1, NGDN, REM2, DDHD1, ARHGAP5-AS1, SAV1, PAX9, LINC00520, TBPL2, WDHD1, SOCS4, MAPK1IP1L, FBXO34,
DLGAP5, DAD1, LGALS3, SIX1, PSMC6, STYX, SLC25A21-AS1, ARID4A, ACTR10, SIX6, PRORP, TRAPPC6B, C14orf39, CCDC175, JKAMP, RALGAPA1, MIA2, LOC100288846, ACIN1, GPR33, NAA30, AP5M1, CCDC198, G2E3, NBPF11,
CDKL3, PCNX4, SSTR1, CLEC14A, KTN1-AS1, KTN1, RPL13AP3, NIN, MIR4308, ACOT6, PNMA1, DNAL1, ACOT4, FCF1, PROX2, AREL1, YLPM1, DLST, RPS6KL1, FOS, SIX4, PGF, LINC01220, TMED10, NEK9,
JDP2, TRMT5, PSMA3-AS1, CDC50B, ZNF410, ENTPD5, PTGR2, NPC2, MIR4709, ISCA2, NUMB, TMEM260, PPM1A, GPR137C, TSSK3, FAM229A, BSDC1, PSEN1, MLH3, EIF2B2, ZC2HC1C, ACYP1, MIR624, DTD2, LOC100506071,
ADAM20, RIOX1, EXOC5, FRMD6-AS2, STRN3, AP1G2, MIR4503, ZFHX2, THTPA, JPH4, DHRS2, BAZ1A, OTX2, SLC28A3, HNRNPK, MIR7-1, QNG1, LRP10, EGLN3, ATG14, SAMD4A, GCH1, ALDH6A1, BBOF1, TOX4,
RPGRIP1, METTL3, RAB2B, SNORD8, SUPT16H, SNORD9, GPATCH2L, FLRT2, OR10G3, SALL2, SLC38A6, MIR4505, TINAGL1, ARHGAP22, FSCB, ADAM20P1, MIR5586, SNORD127, ARMH4, FAM167B, HDAC1, MARCKSL1, DCAF4, FBXO33, C14orf119,
MED6, LOC145474, COCH, LINC01226, SCFD1, IRF2BPL, AP4S1, HEATR5A, PEF1, SRP54, HECTD1, CIPC, ISCA1, FABP3, ACOT2, LINC01551, FOXG1, LINC00648, GKAP1, RMI1, ABHD4, SGPP1, WDR89, ARHGAP5, SYNDIG1L,
VRTN, RBM25, MAP3K9, ABCD4, TGFB3, VSX2, MNAT1, LINC03033, ERH, SLC39A9, PLEKHD1, EXD2, COQ6, FAM161B, TUT7, HCRTR1, EIF3I, DCDC2B, TMEM234, MTMR9LP, IQCC, CCDC28B, DHRS4-AS1, LOC100289511, SUSD6,
SRSF5, SLC10A1, HNRNPC, CCDC177, ADAM21, DENND5B, SPATA31D4, SPATA31D5P, LCK, ZFYVE1, RDH11, PIGH, VTI1B, ARG2, SNORD56B, DCP2, DHRS4L1, SERINC2, LRFN2, FOXA1, IDNK, UBQLN1, SEL1L, TLE1, TRIM64B,
NAA35, PELI2, ZCCHC17, SNRNP40, KIF27, MIR4254, TMEM39B, NKAIN1, GAS1, LOC100506834, PTP4A2, ERG28, PRKD1, S1PR3, LOC286238, MIR4289, SFMBT1, IFT43, TXLNA, LRRC74A, VASH1, PLEK2, EIF2S1, SLIRP, SLIRP-OT1,
SPTLC2, ALKBH1, SNW1, GZMH, CTSG, GZMB, CMA1, CBLN3, COL16A1, BAG1, SPINK4, RMRP, CCDC107, SIT1, ARHGEF39, MIR4667, TESK1, CD72, CIMIP2B, MIR4307, ADAM21P1, SYNJ2BP, COX16, SPATA31D3, SPATA31D1,
TPM2, CREB3, TLN1, CA9, RGP1, NPR2, MSMP, GBA2, FAM221B, SPAG8, HINT2, AQP7, FKBP3, RIPK3, HRCT1, OR13J1, SPAAR, TMEM8B, NFX1, OR2S2, DORIP1, NOXRED1, MIR1260A, NGB, CHMP5,
NFATC4, ZDHHC22, TTC9, CPNE6, NRL, PCNX1, FLVCR2, GOLM1, TEX21P, KHDRBS1, DNAJA1, KLHL28, PPP2R5E, ATP8B5P, PAPLN, SPOCD1, KPNA6, SPATA31C2, LOC494127, LINC02872, SPEN-AS1, HIF1A-AS2, ESRRB, ANGEL1, CDK20,
ATP6V1D, PTPN21, ADGRB2, KHNYN, SDR39U1, OR10G2, CHD8, SMU1, SYNJ2BP-COX16, CIDEB, LTB4R2, ADCY4, LTB4R, GSTZ1, POMT2, TMED8, SAMD15, VIPAS39, AHSA1, RDH12, NECAP2, NYNRIN, FRMD6, OR4E2, CARMIL3,
ISM2, RASEF, DCAF12, CTSLP8, CHURC1, GPX2, ZBTB25, AKAP5, RAB15, FNTB, MIR4706, LOC100506321, CHURC1-FNTB, HSPA2, ZBTB1, ADORA2A-AS1, PPP1R36, CROCCP3, PRPF39, LOC389765, SERTAD4BP, PSME2, DCAF11, EMC9, PSME1,
FITM1, PCK2, SPATA7, MTHFD1, LOC392364, SPATA31E1, SPATA31F2P, RHOJ, DNAJB5, AQP3, ATOSB, STOML2, VCP, PIGO, FANCG, UQCRHL, SPATA31G1, SPATA31F1, RTN1, CCL21, IL11RA, CCL27, CCL19, MIS18BP1, NXNL2,
ZC3H14, ZFP36L1, DIO2, MAX, PHF24, NOP9, DCAF5, B4GALT1, SUGT1P1, ANKRD18B, ANXA2P2, PTENP1, PRSS3, BATF, SZRD1, FANCM, LINC01148, OTX2-AS1, UBAP1, MIR4708, FUT8-AS1, SPMIP6, MYORG, NUDT2, NTN1,
CTSL3P, MIPOL1, CTSL, SRARP, CCIN, RNF31, REC8, MDP1, GMPR2, NEDD8, IRF9, TM9SF1, TINF2, IPO4, CHMP4A, TSSK4, NEDD8-MDP1, GNE, ZFYVE26, UNC13B, TTC8, GALT, SIGMAR1, LOC440173, CNTFR-AS1,
GALNT16, RABGGTA, TGM1, DHRS1, TLE4, LTBP2, LINC00645, LINC00639, ITPR1, SLC8A3, GPHB5, HISLA, ZBTB17, RECK, SNORD121A, NOL6, TOGARAM1, CPLANE2, ARHGEF19, EPHA2, DPH3, OXNAD1, DAZL, CCDC196, ENHO,
DNAI1, KIF24, FAM219A, PLEKHG3, C9orf153, RNF38, SYT16, DDI2, NOVA1, SLC25A34, CLTA, FBLIM1, MECR, SNAPC1, RPP25L, PLEKHM2, SNORD103C, NTRK2, PUM1, SHC3, SPIN1, SDC3, STON2, SLC35F4, SNORA79,
SPEN, RUSC2, APTX, AGMAT, GPR65, TMEM229B, ESR2, GARIN2, MIR3714, FBXO42, SPTB, SIPA1L1, PLCL2, EOMES, MELK, AGTPBP1, CEP78, SYNE2, TMEM200B, TMEM82, PSAT1, VPS13A-AS1, MIR563, RFK, RPSAP9,
MIR548AU, PCA3, FOXB2, SNORD103B, SNORD103A, DAAM1
